microRNA set: GO0031647 regulation of protein stability
Species: Homo sapiens
Database: miEAA, miRWalk GO mature

microRNAs (109):
hsa-let-7a-5p, hsa-let-7b-5p, hsa-let-7g-5p, hsa-miR-1-3p, hsa-miR-103a-3p, hsa-mir-106a, hsa-mir-106b, hsa-miR-106b-5p, hsa-miR-107, hsa-miR-10b-5p, hsa-miR-122-5p, hsa-miR-124-3p, hsa-miR-125b-5p, hsa-miR-129-2-3p, hsa-miR-129-5p, hsa-miR-136-5p, hsa-miR-137-3p, hsa-miR-138-5p, hsa-miR-141-3p, hsa-miR-143-3p, hsa-miR-144-3p, hsa-miR-148a-3p, hsa-miR-151a-5p, hsa-miR-153-3p, hsa-miR-155-5p,
hsa-miR-15a-5p, hsa-miR-15b-5p, hsa-miR-16-5p, hsa-miR-17-5p, hsa-miR-181a-5p, hsa-miR-181b-5p, hsa-miR-181c-5p, hsa-miR-181d-5p, hsa-miR-182-5p, hsa-miR-183-5p, hsa-miR-185-5p, hsa-miR-186-5p, hsa-miR-18a-3p, hsa-miR-18a-5p, hsa-miR-191-5p, hsa-miR-192-5p, hsa-miR-193a-3p, hsa-miR-193b-3p, hsa-miR-195-5p, hsa-miR-196a-5p, hsa-miR-196b-5p, hsa-miR-19a-3p, hsa-miR-19b-3p, hsa-miR-200b-3p, hsa-miR-200c-3p,
hsa-miR-204-5p, hsa-miR-20a-5p, hsa-miR-21-5p, hsa-miR-214-3p, hsa-miR-215-5p, hsa-miR-216a-5p, hsa-miR-217-5p, hsa-miR-22-3p, hsa-miR-221-3p, hsa-miR-222-3p, hsa-miR-224-5p, hsa-miR-23a-3p, hsa-miR-23b-3p, hsa-miR-24-2-5p, hsa-miR-24-3p, hsa-miR-26a-5p, hsa-miR-26b-5p, hsa-miR-296-3p, hsa-miR-296-5p, hsa-miR-29a-3p, hsa-miR-29b-3p, hsa-miR-29c-3p, hsa-miR-30b-5p, hsa-miR-30c-5p, hsa-miR-320a-3p,
hsa-miR-330-3p, hsa-miR-331-3p, hsa-miR-335-5p, hsa-miR-340-5p, hsa-miR-342-3p, hsa-miR-34a-5p, hsa-miR-34b-3p, hsa-miR-34b-5p, hsa-miR-34c-5p, hsa-miR-365a-3p, hsa-miR-375-3p, hsa-miR-423-5p, hsa-miR-429, hsa-miR-449a, hsa-miR-451a, hsa-miR-455-3p, hsa-miR-484, hsa-miR-494-3p, hsa-miR-519a-3p, hsa-miR-519c-3p, hsa-miR-519d-3p, hsa-miR-608, hsa-miR-615-3p, hsa-miR-630, hsa-miR-652-3p,
hsa-miR-7-5p, hsa-miR-877-3p, hsa-miR-877-5p, hsa-miR-92a-3p, hsa-miR-93-3p, hsa-miR-93-5p, hsa-miR-935, hsa-miR-96-5p, hsa-miR-98-5p
